Disease: Precancerous Conditions
Species: Homo sapiens
Database: DisGeNET, all sources
UMLS: C0032927
Class: Neoplastic Process

Score 0.3 or more (111):
- CDKN2A (cyclin dependent kinase inhibitor 2A)
- PTGS2 (prostaglandin-endoperoxide synthase 2)
- HRAS (HRas proto-oncogene, GTPase)
- VEGFA (vascular endothelial growth factor A)
- AKT1 (AKT serine/threonine kinase 1)
- CCND1 (cyclin D1)
- MUC1 (mucin 1, cell surface associated)
- CDH1 (cadherin 1)
- IL6 (interleukin 6)
- MGMT (O-6-methylguanine-DNA methyltransferase)
- STAT3 (signal transducer and activator of transcription 3)
- ABL1 (ABL proto-oncogene 1, non-receptor tyrosine kinase)
- ARG1 (arginase 1)
- CAT (catalase)
- EGF (epidermal growth factor)
- FOXM1 (forkhead box M1)
- IGF2 (insulin like growth factor 2)
- MDM2 (MDM2 proto-oncogene)
- MPO (myeloperoxidase)
- PRKAA1 (protein kinase AMP-activated catalytic subunit alpha 1)
- PSCA (prostate stem cell antigen)
- MIR196B (microRNA 196b)
- ACTC1 (actin alpha cardiac muscle 1)
- ACY1 (aminoacylase 1)
- ALDH2 (aldehyde dehydrogenase 2 family member)
- ANXA4 (annexin A4)
- ATP5F1B (ATP synthase F1 subunit beta)
- BCAT2 (branched chain amino acid transaminase 2)
- CDX2 (caudal type homeobox 2)
- CEBPA (CCAAT enhancer binding protein alpha)
- CFL1 (cofilin 1)
- CHN2 (chimerin 2)
- CISH (cytokine inducible SH2 containing protein)
- CPS1 (carbamoyl-phosphate synthase 1)
- EFNB2 (ephrin B2)
- EIF4EBP1 (eukaryotic translation initiation factor 4E binding protein 1)
- FTH1 (ferritin heavy chain 1)
- GJB1 (gap junction protein beta 1)
- GSTA4 (glutathione S-transferase alpha 4)
- GSTP1 (glutathione S-transferase pi 1)
- HADH (hydroxyacyl-CoA dehydrogenase)
- IGFBP1 (insulin like growth factor binding protein 1)
- IRS1 (insulin receptor substrate 1)
- KRT8 (keratin 8)
- PEBP1 (phosphatidylethanolamine binding protein 1)
- PRDX1 (peroxiredoxin 1)
- PHB1 (prohibitin 1)
- PIM1 (Pim-1 proto-oncogene, serine/threonine kinase)
- PRKG1 (protein kinase cGMP-dependent 1)
- MAPK8 (mitogen-activated protein kinase 8)
- MAPK9 (mitogen-activated protein kinase 9)
- MAP2K7 (mitogen-activated protein kinase kinase 7)
- SERPINB3 (serpin family B member 3)
- SIX3 (SIX homeobox 3)
- SOD2 (superoxide dismutase 2)
- STAT5A (signal transducer and activator of transcription 5A)
- TP53 (tumor protein p53)
- TPM4 (tropomyosin 4)
- TRIO (trio Rho guanine nucleotide exchange factor)
- TSC2 (TSC complex subunit 2)
- IFT88 (intraflagellar transport 88)
- ALDH4A1 (aldehyde dehydrogenase 4 family member A1)
- GSTO1 (glutathione S-transferase omega 1)
- NR1I3 (nuclear receptor subfamily 1 group I member 3)
- TNK2 (tyrosine kinase non receptor 2)
- YIF1A (Yip1 interacting factor homolog A, membrane trafficking protein)
- UQCR11 (ubiquinol-cytochrome c reductase, complex III subunit XI)
- SULF1 (sulfatase 1)
- WSCD1 (WSC domain sialate O sulfotransferase 1)
- EXOSC2 (exosome component 2)
- COG4 (component of oligomeric golgi complex 4)
- ZBTB20 (zinc finger and BTB domain containing 20)
- NOP16 (NOP16 nucleolar protein)
- ERGIC3 (ERGIC and golgi 3)
- TRIT1 (tRNA isopentenyltransferase 1)
- DPP10 (dipeptidyl peptidase like 10)
- PBLD (phenazine biosynthesis like protein domain containing)
- DDX54 (DEAD-box helicase 54)
- CCDC134 (coiled-coil domain containing 134)
- PSD2 (pleckstrin and Sec7 domain containing 2)
- AOPEP (aminopeptidase O (putative))
- COL23A1 (collagen type XXIII alpha 1 chain)
- SLC52A3 (solute carrier family 52 member 3)
- TMEM132D (transmembrane protein 132D)
- SOCS4 (suppressor of cytokine signaling 4)
- SIRPA (signal regulatory protein alpha)
- TTLL9 (tubulin tyrosine ligase like 9)
- PRICKLE2 (prickle planar cell polarity protein 2)
- HIGD2A (HIG1 hypoxia inducible domain family member 2A)
- TSLIG1 (tRNA splicing ligase complex subunit 1)
- MIRLET7B (microRNA let-7b)
- MIRLET7D (microRNA let-7d)
- MIR125A (microRNA 125a)
- MIR145 (microRNA 145)
- MIR200B (microRNA 200b)
- MIR211 (microRNA 211)
- MIR212 (microRNA 212)
- MIR26B (microRNA 26b)
- MIR30A (microRNA 30a)
- MIR30D (microRNA 30d)
- MIR98 (microRNA 98)
- MIR99B (microRNA 99b)
- MIR324 (microRNA 324)
- MIR331 (microRNA 331)
- MIR338 (microRNA 338)
- MIR340 (microRNA 340)
- MIR409 (microRNA 409)
- MIR483 (microRNA 483)
- MIR92B (microRNA 92b)
- MIR652 (microRNA 652)
- MAGED4 (MAGE family member D4)

Score 0.1 to 0.3 (3):
MIR371A ERBB2 H3P10

Score below 0.1, mostly text-mined (357):
KRAS, CTNNB1, APC, BCL2, TERT, ESR1, MT-CO2, PIK3CA, MTCO2P12, BRCA1, CDKN1A, GABPA, MYC, NFE2L2, PIK3CB, PIK3CD, PIK3CG, PTEN, RARB, CALCA, RUNX3, CD44, EGFR, GSTT1, NOTCH1,
SFRP1, SOX9, TFF1, TLR4, TNF, RASSF1, CD274, BMI1, CDH13, CEACAM5, CST6, CTNND1, DCN, EDNRB, ERCC2, EZH2, FASN, FHIT, GATA4, GSTM1, H2AX, HGF, HOXA9, HTC2, IGF1,
IL1B, IL1RN, IL10, STMN1, SMAD4, MLH1, MMP3, MSH2, NRAS, PAK1, PCNA, S100A8, SDC1, ST3GAL4, SPP1, TGFB1, THBS1, ARID1A, PDLIM7, PIAS3, OTUD4, TET2, SCGB3A1, CD24, ACAT1,
ACP3, PARP1, AGTR1, NR0B1, AKT2, ALOX15B, ANXA5, FAS, FASLG, RHOA, ATF3, ATM, ATR, KIF1A, BARD1, BMP5, DST, BRAF, KLF9, KLF5, CA9, CASP3, CAV1, RUNX1, CD34,
CD38, CDC25B, CDC25C, CDH17, CDK2, CDX1, CEACAM3, CEACAM7, CHEK1, CHI3L1, CKB, CKS1B, CMA1, CCR7, COL2A1, COL11A2, CP, CLDN4, CSHL1, CSK, VCAN, CST3, CTSL, CYP1B1, DAB2,
SARDH, DNMT1, DNMT3B, EPHA2, EIF4E, EPOR, ERBB3, EYA4, ESR2, ETS1, ETV6, MECOM, FGF2, FGFR1, FGFR3, FHL2, FOS, FOSL2, GAST, FUT1, GALR1, GAS6, GATA1, GATA6, CXCL1,
HDAC1, HDC, HIC1, RBMXP1, TLX1, HPGD, HPR, HSPA1A, HSPA1B, HSPA2, IDH1, IDH2, IGF1R, IGF2R, IGFBP2, IGFBP5, RBPJ, IL2, CXCL8, IL11, IL18, EIF3E, ITGB1, KIT, KRT14,
RPSA, LCN2, LEP, LOXL2, SMAD3, MAT1A, MET, MMP1, MMP2, MMP7, MMP11, MMP12, MPZ, MRC1, MST1R, MT-CO1, MUC2, MUC5AC, MYBL2, MYCN, NFKBIA, NME1, NOTCH3, OGG1, REG3A,
PDCD1, PGC, ABCB1, PKM, PLAU, PMP22, POLR2G, POU5F1, CTSA, PTPA, PRKAA2, PRKDC, PRL, KLK6, PSEN2, PSG1, PSG2, PSMD10, PTGDS, PTGS1, PVT1, RB1, RBL2, RET, RPE65,
RRBP1, S100A4, S100A6, S100A7, S100A9, SAI1, CCL18, SDHB, ST6GAL1, SLC16A1, SLC22A3, SNAI1, SORD, SOX2, SPINK1, AURKA, SYCP1, TARBP2, TCF4, TFF2, TGFA, TGFB3, THBD, TLR2, TNFAIP3,
TP53BP1, TRAF3, TXN, UBE2I, UVRAG, WNT1, WNT2, SEM1, PPM1D, IFITM1, TP63, HYAL2, ASAP2, CCNA1, BTRC, CLDN1, NOLC1, AKAP12, KLK4, G3BP2, PDZK1IP1, WFDC2, YAP1, MRPS30, PAPOLA,
CKAP4, SDS, RIPK3, PDAP1, TUSC2, MGLL, RAB3GAP1, MYT1L, SYNE1, DICER1, CD2AP, LDOC1, SMPX, INTS6, AGO1, PELP1, AGO2, PDCD4, HPGDS, RBMX, MCAT, MCTS1, UHRF1, TMOD4, ERVW-1,
G0S2, ASAP1, FOXP3, LEF1, NOL7, IL23A, TLR9, DGCR8, UGT1A9, ESRP1, PIWIL2, MTPAP, IMP3, LAPTM4B, SLC12A9, AKR1B10, SLURP1, AS3MT, CTDSP1, CREBZF, SCPEP1, TSKS, NOD2, SOX17, RABEP2,
FBXO11, ACSS1, RSPO3, HTRA3, SFXN1, VASN, CKS1BP7, PRIMA1, IL23R, ASPRV1, DDX53, ASXL1, GKN2, MAPK15, ENDOV, TAS2R64P, STING1, MIR10A, MIR183, MIR186, MIR222, MIR27B, MIR29B1, MIR31, MIR34C,
POU5F1P3, POU5F1P4, ZG16, MIR421, MICA, COMMD3-BMI1, LOC110806263
